# PMC3085710__F4

Organism: Homo sapiens
Source: Harmonizome dataset PFOCR Pathway Figure Associations 2024
Set type: pathway
Association: protein-pathway associations extracted from figures in published literature
Measurement: association by literature curation

KEGG Pathway Map () (Pathway Figure Optical Character Recognition, )

Genes (40):
- F9 (coagulation factor IX)
- F11 (coagulation factor XI)
- TFPI (tissue factor pathway inhibitor)
- C4B (complement C4B (Chido/Rodgers blood group))
- CD59 (CD59 molecule (CD59 blood group))
- CPB2 (carboxypeptidase B2)
- F10 (coagulation factor X)
- C4A (complement C4A (Chido/Rodgers blood group))
- F2R (coagulation factor II thrombin receptor)
- C7 (complement C7)
- F8 (coagulation factor VIII)
- SERPIND1 (serpin family D member 1)
- C3AR1 (complement C3a receptor 1)
- KLKB1 (kallikrein B1)
- THBD (thrombomodulin)
- CR1 (complement C3b/C4b receptor 1 (Knops blood group))
- F3 (coagulation factor III, tissue factor)
- MASP2 (MBL associated serine protease 2)
- SERPING1 (serpin family G member 1)
- C9 (complement C9)
- C3 (complement C3)
- F12 (coagulation factor XII)
- C6 (complement C6)
- F7 (coagulation factor VII)
- C2 (complement C2)
- F5 (coagulation factor V)
- CR2 (complement C3d receptor 2)
- A2M (alpha-2-macroglobulin)
- SERPINA1 (serpin family A member 1)
- PLAUR (plasminogen activator, urokinase receptor)
- PROS1 (protein S)
- SERPINF2 (serpin family F member 2)
- F2 (coagulation factor II, thrombin)
- SERPINE1 (serpin family E member 1)
- MASP1 (MBL associated serine protease 1)
- PLAU (plasminogen activator, urokinase)
- PLAT (plasminogen activator, tissue type)
- SERPINC1 (serpin family C member 1)
- PROC (protein C, inactivator of coagulation factors Va and VIIIa)
- PLG (plasminogen)

Study: PMC3085710
Link: https://pfocr.wikipathways.org/figures/PMC3085710__F4.html
